GO term: glutathionylspermidine amidase activity
Species: Escherichia coli K-12
Database: Gene Ontology annotations
Description: Catalysis of the reaction: N1-(gamma-L-glutamyl-L-cysteinyl-glycyl)-spermidine + H2O = gamma-L-glutamyl-L-cysteinyl-glycine + spermidine.
Identifier: GO:0008884
Parent terms: is a hydrolase activity, acting on carbon-nitrogen (but not peptide) bonds, in linear amides
Aspect: molecular function
Evidence codes: IBA biological aspect of ancestor; IDA direct assay; IEA electronic annotation

Genes annotated directly (1):
- gss (fused glutathionylspermidine amidase/glutathionylspermidine synthetase): enables, IDA PMID:9398217; IEA; IBA
